GO term: ISWI-type complex
Species: Drosophila melanogaster
Database: Gene Ontology annotations
Description: Any nuclear protein complex that contains an ATPase subunit of the imitation switch (ISWI) family. ISWI ATPases are involved in assembling chromatin and in sliding and spacing nucleosomes to regulate transcription of nuclear RNA polymerases I, II, and III and also DNA replication, recombination and repair.
Identifier: GO:0031010
Parent terms: is a SWI/SNF superfamily-type complex
Child terms with annotated genes: CHRAC (4); NURF complex (5); ACF complex (2); RSF complex (3); NoRC complex (2)
Aspect: cellular component
Evidence codes: IDA direct assay; IEA electronic annotation

Genes annotated directly (3):
- tou (toutatis): part of, IDA PMID:22426536
- CtBP (C-terminal Binding Protein): part of, IDA PMID:22426536
- Iswi (Imitation SWI): part of, IDA PMID:22426536; IEA

Further genes annotated to more specific terms (9):
- CG8677 (uncharacterized protein)
- E(bx) (Enhancer of bithorax)
- Chrac-14 (Chromatin accessibility complex 14kD protein)
- Chrac-16 (Chromatin accessibility complex 16kD protein)
- CG33695 (uncharacterized protein)
- Nurf-38 (Nucleosome remodeling factor - 38kD)
- dikar (dikar)
- Caf1-55 (Chromatin assembly factor 1, p55 subunit)
- Acf (ATP-dependent chromatin assembly factor large subunit)
